# cell tip growth

Organism: Sus scrofa
Source: Gene Ontology annotations
Aspect: biological process
Evidence codes: IEA electronic annotation

Growth that occurs specifically at the tip of a cell.

Genes annotated directly (1):
- EDN2 (endothelin 2): involved in, IEA

Identifier: GO:0009932
Parent terms: is a unidimensional cell growth
